GO term: riboflavin kinase activity
Species: Gallus gallus
Database: Gene Ontology annotations
Description: Catalysis of the reaction: ATP + riboflavin = ADP + FMN + 2 H+.
Identifier: GO:0008531
Parent terms: is a kinase activity; is a phosphotransferase activity, alcohol group as acceptor
Aspect: molecular function
Evidence codes: IBA biological aspect of ancestor; IEA electronic annotation

Genes annotated directly (2):
- RFKL (riboflavin kinase): enables, IEA
- RFK (riboflavin kinase): enables, IEA; IBA
